Relations of Homo sapiens SHH in curated interaction databases, through Pathway Commons

SHH interacts with ADCYAP1 (HPRD) [PMID 12417650]; DERL1 (BioGRID) [PMID 23867461]; DERL2 (BioGRID) [PMID 23867461]; EDEM1 (BioGRID) [PMID 24910992]; EDEM2 (BioGRID) [PMID 24910992]; EDEM3 (BioGRID) [PMID 24910992]; GAS1 (HPRD) [PMID 11572986]; HHIP (IntAct/HPRD) [PMID 10050855, 11435703, 19561609]; HNF4A (BIND) [PMID 14988562]; PTCH1 (IntAct/BioGRID/HPRD) [PMID 9811851, 16282375, 19561609, 29954986, 29995851, 30139912 and 1 more]; PTCH2 (HPRD) [PMID 9811851]; SEL1L (BioGRID) [PMID 24366871]; SYVN1 (BioGRID) [PMID 21357747]; TSPAN8 (BioGRID) [PMID 31253779].